Organism: Homo sapiens
Source: ChEA3 tissue library, prostate
Content: genes co-expressed with the factor in samples of this tissue

Co-expressed genes (300):
NECAB3, CORO1B, BTBD2, GRK2, NPDC1, E4F1, RAB40C, CAMSAP3, PAK4, SLC38A10, HID1, RUSF1, LRP3, NHERF2, GNA11, SPDEF, AKT1, HDAC10, TAB1, ARHGAP33, AJM1, USF2, SGSM3, PI4KA, STK11,
TECPR1, DUS1L, PPIL2, BRF1, LRRC45, IRF2BP1, ROGDI, FAAP100, TPRN, ANAPC2, TAOK2, CABIN1, USP20, ULK3, ZNF446, GLB1L2, ABCA3, SPHK2, NMRAL1, PLXNB2, FKBP8, SUN2, CTBP1, TMEM184A, ABCA2,
RHOT2, VPS37C, RABEP2, MLLT1, DAZAP1, DOT1L, GGT7, CSNK1G2, GPSM1, MESP1, SPPL2B, DCXR, CERS4, BCAT2, HPN, UBXN6, PICK1, GHDC, PPP6R2, PRRC2A, PRR12, DPP7, REPIN1, SLC26A1, NAGLU,
SELENOO, ASPSCR1, MFSD12, CLDN3, MPND, FZR1, BRAT1, SREBF2, ACTL10, AKT2, SGSH, ZBTB42, PIGQ, PCYT2, CRACR2B, TADA3, SEPTIN5, SLC34A3, SBF1, MBD3, TLE3, KB-226F1.4, UPF1, TBCD, OGFOD3,
PTOV1, ZNF358, SCAMP4, LRRC26, CANT1, TTC38, MAZ, ZNF76, DGCR2, TOM1, PRR5, UNKL, ACLY, TMEM259, GUCD1, AKAP1, SH3GLB2, EHMT2, RHBDD3, ZBTB22, IZUMO4, KLHL22, TRPM4, IDUA, TELO2,
ESRP2, CEP170B, ABHD17A, WDR90, SCAF1, TBC1D17, ELMO3, PRR36, LMTK3, TOM1L2, OSBPL5, SPTBN4, PAGR1, ERBB2, KAT2A, SCAP, SUPT5H, MAP2K2, AGAP3, GTF3C1, PLD3, AP1B1, CYB561, MTA1, BAHCC1,
RABL6, THOP1, FAM3A, TSC22D4, MYO1C, GAA, TUBGCP6, STPG3, ARVCF, CSNK1D, CACTIN, GTPBP6, LZTR1, SYNE4, ATP13A1, TMEM129, ZNF837, TBC1D10B, RFNG, MUM1, MTG1, DEAF1, PIP5K1C, RANBP3, PTMS,
CC2D1A, ARSA, PCGF2, AGPAT3, PAOX, FBRSL1, MRPL41, METTL27, ZNF282, TRABD, ZNF213, DNM2, CBS, PCED1A, GSE1, ARRDC1, NOXA1, GPS1, LRCH4, SLC25A42, INTS1, PACS2, NSMF, SPTBN2, CYBC1,
TBC1D9B, GLYR1, ZNF512B, FASTK, PIEZO1, RAB11B, SSBP4, SLC25A1, SPATA2L, CNTROB, ZNF444, DRC4, DECR2, MXD4, FLYWCH2, LLGL2, CPLX1, ULK1, PLA2G6, GNB2, PLPPR2, PRKCSH, TMEM25, RNF40, CHRNA2,
SGSM2, SYVN1, EPN2, AP3D1, NAPA, VPS9D1, WIZ, CRTC1, HSF4, PKN1, PFKL, LRSAM1, EPN1, WDR81, MAST3, TMEM175, SLC2A4RG, NPTXR, ATN1, SLC26A11, HCFC1, CAMTA2, DVL3, LMF2, ACBD4,
GGA1, VPS26B, FBXW5, POLR3H, DENND6B, FCSK, CDK20, TBC1D16, CTB-50L17.10, ILF3, PATZ1, GIGYF1, SMARCD2, ZBTB7B, MCRIP2, CNOT12, ADAMTS13, PWWP2B, RAMP1, NLRX1, PLEKHH3, CHERP, GNG7, RNF215, HOXB13,
DGKQ, MAP3K10, C2orf72, PGAP3, PHRF1, CKB, COQ4, ARHGDIA, GET4, IVD, LENG9, GAS2L1, RP11-5A19.5, CEBPA, TNRC18, ZNF276, RNF224, PODXL2, BRD1, ZMIZ2, CPNE7, MAPK12, MEGF8, SLC7A8, COPE

Transcription factor: HMG20B (high mobility group 20B)
